Organism: Homo sapiens
Source: Harmonizome dataset COMPARTMENTS Text-mining Protein Localization Evidence Scores 2025
Set type: cellular component
Association: protein-cellular component associations from automated text-mining of biomedical literature
Measurement: association by text-mining

Genes (1000):
KYNU, NUMA1, KMO, TDO2, IDO1, HAAO, PCNT, KIF11, IDO2, KIF2C, QPRT, ACMSD, AURKB, PLK1, AADAT, CKAP5, KYAT1, CDK5RAP2, ANLN, CMKLR2, CDK1, CLIP1, CENPE, AHR, TPX2,
RACGAP1, AFMID, KIFC1, MYH14, ECT2, KIF4A, KIF23, DCTN1, AURKA, MAPRE3, CNTLN, NIN, KIF18B, CPAP, GPR35, INCENP, PLK4, CIB3, CLASRP, NEDD1, PARD3, RHOA, DCTN2, CEP192, NDC80,
H2BC21, DYNC1H1, SASS6, RCC1, DLGAP5, TACC3, HAUS6, GPSM2, CETN1, KIF2A, CLASP1, CEP152, IFNG, TUBGCP3, KYAT3, CNTROB, MAP7, TUBGCP2, ASPM, WDR62, TUBGCP4, KIF18A, CDC42, RIC8A, NDE1,
GRAMD1A, NUMBL, BUB1B, AKAP9, NUMB, EIF2AK4, CNTRL, KIF20A, NCOA7, CEP135, KIF2B, NDEL1, JTB, GRAMD1C, FMN2, RABIF, ERC2, MISP, SLCO6A1, H3-7, H3-5, H3-4, H3C13, H3-3B, CENPF,
H3C7, CROCC, CETN2, MAPRE1, TPH1, CEP170, NEK2, STIL, BUB1, ESPL1, STMN1, CCNB1, NUF2, MZT1, CDCA8, IL6, GRAMD1B, RANGAP1, CENPA, CTNNB1, H2BC11, H2BK1, H2BW1, H2BW2, H2BC12L,
H2BC15, H2BC3, H2BC13, H2BC18, H2BC9, H2BC14, H2BC26, BICD2, H2BC17, H2BC4, CYP1A2, FOXP3, H2BC12, BIRC5, CAMKMT, H2BC1, CD4, ZW10, NEK6, H2BC5, BUB3, MYO10, PHC3, TUBGCP6, IL1B,
MSN, KNL1, CEP63, CLASP2, UNC119, RDX, PHGDH, CDC14A, LGALS4, PROC, BLOC1S2, SFI1, TP53, ZCCHC7, CD8A, AKT1, PTTG2, KIF15, NEK9, TNF, RANBP2, FLT3, SCRIB, TGFB1, GRAMD2A,
SYNGAP1, VPS72, PTTG1, IL10, HOOK3, CDC20, EZR, MYC, CFL2, CCNL2, GAPDH, CAMSAP3, RPS14, ODF2, ACKR4, DDC, FSCN1, HAUS8, CEP120, RANBP1, MTOR, PRC1, CAMSAP2, TUBE1, HAUS1,
SSX2IP, SPOUT1, CYP1A1, TUBG1, ASMT, CCNA2, CCP110, PFN1, CSF3, PLEK2, KIF13B, PFN4, NPM1, PFN3, PLEK, WRAP73, IFNA1, PAFAH1B1, CEP164, NR1I2, TTL, PXDNL, RCC2, CCNA1, POTEF,
RAB11A, DYNLL1, CETN3, MAP4, INSC, ZNF207, IL2, MYH10, KIF14, HDAC6, CEP350, GTSE1, NUP107, ARHGAP1, ALDH18A1, SUN1, MAP9, MTO1, INS, SPAG5, WEE1, KIF22, GOLGA2, PDE4DIP, CDK2,
CTLA4, FBXL15, ZWILCH, SEPTIN1, SPAST, TUBGCP5, UTRN, KATNB1, TUBD1, KNSTRN, RANBP9, H1-0, EBNA1BP2, MCRS1, CEP55, HBB, C1GALT1, SRC, PIK3CA, POC1B, PIK3CG, CLSTN1, MAOA, MYO5B, IFT88,
PCM1, CEP250, WASL, AANAT, PIK3CB, KIFC3, MARK2, RAB11FIP3, RAN, IL4, MACF1, PRKD2, CYP1B1, CBFB, CALM3, IQGAP1, CALML3, IL17F, HASPIN, KIF24, AFDN, SULT1A1, DNAH8, CCL2, CDH17,
TUB, CALML6, CALML4, EPB41, LMNB1, CALML5, CSRP1, CEP295, NUSAP1, PARD6A, SAA2, AHCTF1, KIF5B, POC5, SKA1, LMNB2, NMNAT1, WAS, CASP3, GNAO1, PPP1R7, KIF1A, RIC8B, BRCA1, NUP133,
NINL, ATAT1, KIZ, TPPP, PPP6R1, FLNA, FN1, CHEK1, CD274, CENPC, C1GALT1C1, CAMSAP1, MYBPH, RITA1, TOX, PMCH, DVL1, TUBB2A, PPIE, NAPRT, PRKCZ, ST6GALNAC2, PLEKHG6, SEPTIN7, PKD1,
AURKC, CHEK2, MYO5A, MAPT, NUP98, DIAPH3, VANGL2, RTTN, KIT, GSK3B, DHDDS, ADGRL3, VMAC, DYNLT1, PARP1, PTEN, ABL1, KIF1B, EGF, NEK7, SPIRE1, MAOB, TMEM63C, SAPCD2, NEDD9,
CCDC74A, SACK1D, HMMR, SLC7A5, PARD6B, CD38, EPRS1, IL22, HAUS4, HAUS3, MYH11, STAT3, SLK, CXCL8, CDC25C, RGPD2, GORASP1, APOE, HMOX1, CD80, SLAIN2, ARG2, CD19, KIF3A, GATD3,
IL1A, CD86, MAP7D1, HFE, GPSM1, CTTN, PTCHD1, CCL4, FIGN, CD28, SREBF2, ANXA5, MAPRE2, TFPI, PMEPA1, HCLS1, KIF19, EMD, NUDC, CYP2E1, LRRC45, PALS1, ARHGAP35, CLTC, NME7,
TMOD4, PDCD1, MYO5C, CYLD, TJP1, STK11, CDC25B, CEP290, POMC, SGO1, MCPH1, TUBB3, DAAM1, SYNE1, PATJ, SVBP, CEP83, ADCY10, BIN1, CDKN1B, SLC38A3, DYNC1LI1, RAD21, ARHGEF2, FLNC,
TINAGL1, UBXN2B, CABP7, MYH2, CRYGD, HYI, RMDN1, PPP6C, PTGS2, EGFR, TUBA4A, BCL2, GNAI1, MAP10, DCX, CCDC74B, CENPB, CD34, SPICE1, MZT2B, FLNB, CCNB3, NEK5, COPS3, IFT52,
FBL, MZT2A, ALDH8A1, SIRT2, FSD1, GOLPH3, STARD9, DYNLT3, ITGAX, VCL, TUBG2, CCDC120, SUN2, TTLL3, LRRK1, RARA, HSPA4, ESR1, TACC1, KATNA1, TACR1, REEP3, IL13, ENTPD1, LIMK1,
TCHP, CD44, CEP72, CPEB1, SPDL1, IFT20, HOXD13, COG7, H2AZ2, PTPRC, FCAMR, TAX1BP3, PPIG, ADD1, RTKN, SUCLG2, ATM, IFNB1, WDR73, HDAC9, SLC6A4, EOMES, DPYSL2, PXDN, CD33,
TNKS, RGS14, NUP214, ERBB2, DNMT3A, NMNAT2, CEP97, RUNX1, CDCA2, NUP153, TOP2A, SPC24, GAS2L3, ITGAM, CEP170B, RUNX1T1, BDNF, NNMT, MASTL, EML1, SGO2, MTUS2, HIF1A, CCND1, ENKD1,
SKA3, ESCO1, STARD13, ARL13B, TBL1X, AXIN1, SHH, TUBB2B, TUBA1A, NF2, CDC42BPA, ZFP69B, TPR, FRMPD1, CEP126, MYL9, SPATC1, WT1, SPAG4, SERPINA4, NEXN, CASP8, ACTR1A, OFD1, PRICKLE4,
FBF1, DSN1, IDH2, SLC36A4, NAMPT, CLIP2, SURF6, RUVBL1, PYDC1, GRM2, PARD6G, RPS6KB1, GCG, CEBPA, PRICKLE3, VCAM1, TMC6, RGN, PRL, ESCO2, CEP43, TYR, CDC27, CDC23, TLN1,
ACTG1, EPB41L2, NMT1, STAT1, SLC3A2, BBS4, TLR4, LMNA, VASP, CD40, IL18, TRAPPC14, DLG5, EML3, CSF2, POC1A, LDLR, SLC6A19, TTLL12, TLN2, TUBB8, TPPP2, NUP62, MINK1, WNT3A,
HNF1A, TOGARAM1, ZER1, CLTCL1, JUN, CD46, MAP7D2, MYL12B, IDH1, KIFAP3, FCAR, PAX6, HSP90AB1, CCNB2, BARD1, BORA, F11R, SERPINA2, APP, NUP58, KIF17, XPO1, RNASE7, TIAM1, PAK4,
PRICKLE2, PPP2CA, TUBB6, USP28, OSBPL9, EIF4E, CENPO, IL4I1, TNFRSF18, GAS2L1, ARF6, AMPH, KIF5C, MYL2, RAB8A, HAL, WHAMM, IL7, WARS2, YWHAE, PRICKLE1, COG5, MAD2L1, FBXO5, TERT,
CFAP53, COPS2, REC8, IFNA17, GRM4, LEP, IFNA2, IL5, ICAM1, CEP128, FZD6, CYCS, JMY, TLR9, STAU2, CNOT1, WASHC1, RIPK2, CCDC7, SKA2, MAP2K1, PTDSS1, SYNE2, SPSB4, LOX,
CDK5, RNF144B, TBCA, MAPK3, ACE, NDC1, ZNF823, GLI1, PLCD1, HSP90AA1, KIF9, SIRT1, CDC16, CRB3, IFNA8, IFNA14, KIFBP, NPC1L1, IFNA5, STIM1, NCAM1, SOX2, GOLGB1, NEK1, KIF25,
PPP1CC, ST6GALNAC4, WARS1, TP53BP1, H2AX, IFNA13, DYNC1LI2, ADD3, PIK3C3, CDK4, ADD2, CHMP4C, TBCD, HAUS5, WASF2, SMARCA5, RPS6KB2, BANF2, CEP89, MYO19, ANKLE2, NFKB1, MMP9, TFCP2, E2F1,
IFNA4, FYN, IFNA10, IFNA16, H2AC20, IFNA21, IFNA7, H2AC19, RGS7, NUP160, IFNA6, DYRK1A, DCLK1, GLB1, SCLT1, MISP3, TACC2, CTNND1, CELSR1, GPT, AKAP12, PIWIL1, KIAA0586, PAICS, CCDC68,
TUBB, PPP1R12A, LIMK2, LCK, MOG, LILRB2, SLC2A1, CDC5L, CCL3, PRKACG, FGF4, CD68, CD7, ZYG11A, KANSL3, MYH9, SMC3, IL15, PPP2R2A, DISC1, SLC1A5, KANSL1, TGOLN2, TUBB4B, FAM161A,
TYRP1, HOOK1, TTLL1, ISM2, SMARCA1, TMPO, RAB6A, SLC6A14, GOT2, CXCL10, TG, KTN1, IFT27, AGXT, PGK1, PRKCA, MAGEH1, SERPINA6, PRKACB, TTLL4, KIF20B, SLC43A2, MEIKIN, H1-8, SPANXA2,
ADO, DYNC1I2, LGR5, OSBPL2, SEPTIN9, NMNAT3, RAB11FIP4, CDC25A, VCP, YY1, GAS2, ROCK1, CEP57, CDH2, KIF26A, FRMPD2, RACK1, LILRB4, GRAMD2B, BICD1, NCAPD2, DUSP6, TUBA1B, PTGDR, PPARG,
LDHA, VANGL1, SLC7A8, STAT5A, ARHGEF28, CRYGS, UGT1A4, GUK1, LOC124905743, STAT5B, LATS1, TUBA3D, HPRT1, PODXL, STK24, WNT5A, JAK2, KLC1, MYCBP2, DHFR, CCDC66, NUTF2, CD163L1, NKRF, PCNA,
PDCD1LG2, DYNLRB1, IL3RA, NEK11, ALDH7A1, INTS13, SPANXD, SSNA1, TRMU, KIF21B, CSNK1A1, BRAF, GRIN2A, IL31RA, SYNE3, GCC2, PPP2R1A, AOC1, SCARB1, MSMB, BTG2, TMEM201, ANPEP, VTA1, SEH1L,
NT5E, AKNA, LARGE1, IGF1, MRPL3, IFT46, CD27, FGF13, MSTO1, FCGR3B, MAF, NCAPH, LOC102724652, CXCL9, SAV1, TUBB4A, CTRL, SLC25A34, VHL, TTLL7, NRAS, MCF2, MT1E, PRUNE1, KIF21A,
NUP88, MEST, GRM3, RNASE3, CDK2AP2, MMP2, FCHSD2, ACTR10, PRG2, LZTS1, GSN, IQGAP3, TCP1, OSBPL5, PIWIL4, TTLL10, AGBL5, CCNYL1, STX5, MAPK7, DEUP1, USHBP1, XDH, BAX, CEP76,
PLCG1, BEX4, RAB3IP, HAVCR2, CBLN1, KLK8, ST6GALNAC1, ARL2, KPNA2, PKM, TTLL8, MEI1, GSTM1, PLCZ1, ODF1, BANF1, SCIN, SNX9, VASH1, SLC7A1, FOS, REEP4, RALA, BTRC, OSBPL11,
EXOC6, MDM2, CCDC141, GOLGA1, TNPO1, SPATS2L, SLC35A2, RBM14-RBM4, SNCA, OCRL, GPBAR1, CASP9, DMTN, CD83, SPAG1, NFE2L2, IFT81, COPS9, MYL12A, LEMD3, PTPN11, CXXC1, BRCA2, KATNAL1, NUP93

Gene set: Aster
An array of microtubules emanating from a spindle pole MTOC that do not connect to kinetochores. (Gene Ontology, GO_0005818)
Link: http://amigo.geneontology.org/amigo/term/GO:0005818
